Organism: Homo sapiens
Source: Gene Ontology annotations
Aspect: biological process
Evidence codes: IEA electronic annotation

Genes annotated directly (1):
- GRIN3A (glutamate ionotropic receptor NMDA type subunit 3A): involved in, IEA

GO term: mesencephalic trigeminal nucleus development
The process whose specific outcome is the progression of the mesencephalic trigeminal nucleus over time, from its formation to the mature structure.
Identifier: GO:0021739
Parent terms: is a trigeminal sensory nucleus development
